15972966-TableS2a
Homo sapiens, Harmonizome dataset GeneSigDB Published Gene Signatures

Study: PMID:15972966
Link: http://genesigdb.org/genesigdb/signaturedetail.jsp?signatureId=15972966-TableS2a
Set type: PubMedID
Association: gene-PubMedID associations by PubMedID of publication reporting gene signature
Measurement: association by data aggregation

Genes (76):
- AMIGO2 (adhesion molecule with Ig like domain 2)
- EPB41L3 (erythrocyte membrane protein band 4.1 like 3)
- LRP4 (LDL receptor related protein 4)
- TGFA (transforming growth factor alpha)
- CXCL2 (C-X-C motif chemokine ligand 2)
- KLF2 (KLF transcription factor 2)
- PCP4 (Purkinje cell protein 4)
- KIF5C (kinesin family member 5C)
- ZFPM2 (zinc finger protein, FOG family member 2)
- DGAT2 (diacylglycerol O-acyltransferase 2)
- PTTG2 (pituitary tumor-transforming 2)
- NRCAM (neuronal cell adhesion molecule)
- FGL2 (fibrinogen like 2)
- MT1H (metallothionein 1H)
- PPARG (peroxisome proliferator activated receptor gamma)
- ESM1 (endothelial cell specific molecule 1)
- ANGPTL4 (angiopoietin like 4)
- FBLN2 (fibulin 2)
- ENO3 (enolase 3)
- SELE (selectin E)
- MUC15 (mucin 15, cell surface associated)
- PIWIL1 (piwi like RNA-mediated gene silencing 1)
- EDIL3 (EGF like and discoidin domains 3)
- SLC19A1 (solute carrier family 19 member 1)
- PAPLN (papilin, proteoglycan like sulfated glycoprotein)
- PTTG1 (PTTG1 regulator of sister chromatid separation, securin)
- TNFRSF11B (TNF receptor superfamily member 11b)
- MRC2 (mannose receptor C-type 2)
- NPC2 (NPC intracellular cholesterol transporter 2)
- AQP7 (aquaporin 7)
- SMOC2 (SPARC related modular calcium binding 2)
- DNASE1L2 (deoxyribonuclease 1 like 2)
- TFF3 (trefoil factor 3)
- FBP1 (fructose-bisphosphatase 1)
- NRG1 (neuregulin 1)
- DCN (decorin)
- GDF5 (growth differentiation factor 5)
- SPON2 (spondin 2)
- CA12 (carbonic anhydrase 12)
- ATP10B (ATPase phospholipid transporting 10B (putative))
- TNFRSF21 (TNF receptor superfamily member 21)
- GEM (GTP binding protein overexpressed in skeletal muscle)
- C1R (complement C1r)
- NFE2L3 (NFE2 like bZIP transcription factor 3)
- HBB (hemoglobin subunit beta)
- ENPP1 (ectonucleotide pyrophosphatase/phosphodiesterase 1)
- MME (membrane metalloendopeptidase)
- DPYSL3 (dihydropyrimidinase like 3)
- TRPV6 (transient receptor potential cation channel subfamily V member 6)
- ADGRG2 (adhesion G protein-coupled receptor G2)
- PLA2R1 (phospholipase A2 receptor 1)
- FGD3 (FYVE, RhoGEF and PH domain containing 3)
- DPP4 (dipeptidyl peptidase 4)
- NMB (neuromedin B)
- H1-2 (H1.2 linker histone, cluster member)
- FBN1 (fibrillin 1)
- CCL21 (C-C motif chemokine ligand 21)
- ANGPTL1 (angiopoietin like 1)
- DLEC1 (DLEC1 cilia and flagella associated protein)
- GAS1 (growth arrest specific 1)
- MLF1 (myeloid leukemia factor 1)
- C7 (complement C7)
- PGM5 (phosphoglucomutase 5)
- LUM (lumican)
- CHIA (chitinase acidic)
- NELL2 (neural EGFL like 2)
- CLDN1 (claudin 1)
- XK (X-linked Kx blood group antigen, Kell and VPS13A binding protein)
- GBP1 (guanylate binding protein 1)
- GADD45G (growth arrest and DNA damage inducible gamma)
- ACAA1 (acetyl-CoA acyltransferase 1)
- ABCC3 (ATP binding cassette subfamily C member 3)
- MYCL (MYCL proto-oncogene, bHLH transcription factor)
- BBC3 (BCL2 binding component 3)
- MST1R (macrophage stimulating 1 receptor)
- ECM1 (extracellular matrix protein 1)
